Organism: Homo sapiens
Source: Harmonizome dataset DisGeNET Gene-Disease Associations
Set type: disease
Association: gene-disease associations curated from genetic association studies
Measurement: genetic association by data aggregation from genome-wide association and other genetic association studies

Genes (10):
- CD28 (CD28 molecule)
- CTLA4 (cytotoxic T-lymphocyte associated protein 4)
- ELP1 (elongator acetyltransferase complex subunit 1)
- FLCN (folliculin)
- GPKOW (G-patch domain and KOW motifs)
- GUSB (glucuronidase beta)
- HLA-B (major histocompatibility complex, class I, B)
- IKZF1 (IKAROS family zinc finger 1)
- PTPN22 (protein tyrosine phosphatase non-receptor type 22)
- TNFRSF1B (TNF receptor superfamily member 1B)

Gene list: Abnormality Of The Pleura
An abnormality of the pulmonary pleura, the thin, transparent membrane which covers the lungs and lines the inside of the chest walls. (Human Phenotype Ontology, HP_0002103)
Link: https://www.disgenet.org/browser/0/1/0/C4025726
